Organism: Homo sapiens
Source: Harmonizome dataset InterPro Predicted Protein Domain Annotations
Set type: protein domain
Association: protein-protein domain associations by sequence similarity to domain signatures
Measurement: association by computational motif search

Genes (38):
- HLA-DRB5 (major histocompatibility complex, class II, DR beta 5)
- HLA-A (major histocompatibility complex, class I, A)
- LOC100509457
- HLA-DMB (major histocompatibility complex, class II, DM beta)
- AZGP1 (alpha-2-glycoprotein 1, zinc-binding)
- RAET1L (retinoic acid early transcript 1L)
- MICB (MHC class I polypeptide-related sequence B)
- HLA-DOA (major histocompatibility complex, class II, DO alpha)
- HLA-DPB1 (major histocompatibility complex, class II, DP beta 1)
- HLA-DRB4 (major histocompatibility complex, class II, DR beta 4)
- MICA (MHC class I polypeptide-related sequence A)
- HLA-E (major histocompatibility complex, class I, E)
- CD1D (CD1d molecule)
- FCGRT (Fc gamma receptor and transporter)
- CD1A (CD1a molecule)
- ULBP2 (UL16 binding protein 2)
- HLA-DQB2 (major histocompatibility complex, class II, DQ beta 2)
- HLA-DRB3 (major histocompatibility complex, class II, DR beta 3)
- HLA-DPA1 (major histocompatibility complex, class II, DP alpha 1)
- HLA-C (major histocompatibility complex, class I, C)
- ULBP3 (UL16 binding protein 3)
- HLA-DOB (major histocompatibility complex, class II, DO beta)
- HLA-B (major histocompatibility complex, class I, B)
- RAET1E (retinoic acid early transcript 1E)
- HLA-G (major histocompatibility complex, class I, G)
- MR1 (major histocompatibility complex, class I-related)
- RAET1G (retinoic acid early transcript 1G)
- CD1E (CD1e molecule)
- HLA-DRA (major histocompatibility complex, class II, DR alpha)
- HLA-DRB1 (major histocompatibility complex, class II, DR beta 1)
- CD1C (CD1c molecule)
- ULBP1 (UL16 binding protein 1)
- HLA-DQB1 (major histocompatibility complex, class II, DQ beta 1)
- PROCR (protein C receptor)
- HLA-F (major histocompatibility complex, class I, F)
- HFE (homeostatic iron regulator)
- CD1B (CD1b molecule)
- HLA-DQA2 (major histocompatibility complex, class II, DQ alpha 2)

Gene set: MHC classes I/II-like antigen recognition protein
Link: https://www.ebi.ac.uk/interpro/entry/IPR011162
